Waddling Gait
Homo sapiens, Harmonizome dataset DisGeNET Gene-Phenotype Associations

Link: https://www.disgenet.org/browser/0/1/0/C0231712
Set type: phenotype
Association: gene-phenotype associations curated from genetic association studies
Measurement: genetic association by data aggregation from genome-wide association and other genetic association studies

Genes (112):
ACAN, ACTA1, AGRN, ALG14, ALG2, ALPL, ANO5, AP4B1, AP4E1, AP4M1, AP4S1, BICD2, BIN1, CANT1, CCN6, CFL2, CHAT, CHKB, CHST3, CLHC1, COL10A1, COL13A1, COL2A1, COL6A2, COL9A2,
COLQ, COMP, DAG1, DMD, DNAJB6, DOK7, DPAGT1, DPM3, DSTYK, DYM, DYNC1H1, EMD, FGD4, FHL1, FKRP, FLNC, FN1, GFPT1, GMPPB, HACD1, HACE1, HNRNPA1, HNRNPA2B1, IFIH1, ITGA7,
KBTBD13, KLHL41, L1CAM, LAMB2, LMNA, LMOD3, LRP5, LTBP4, MAP3K20, MATN3, MBTPS1, MLYCD, MMP13, MSL3, MUC1, MYH7, MYL2, MYO9A, MYOT, MYPN, NEB, NEFH, NEFL, NOG, PLEKHG5,
POC1A, POMT1, PREPL, PTH1R, PYROXD1, QRICH1, RYR1, SELENON, SGCA, SGCB, SGCG, SLC18A3, SLC25A1, SLC39A13, SLC5A7, SLC6A17, SMARCAL1, SNAP25, SOD1, SPEG, SYNE1, SYNE2, SYT2, TGFB1, TMEM43,
TOR1AIP1, TPM2, TPM3, TRAPPC11, TRIM32, TRPV4, TTC19, TTN, UFSP2, VAMP1, VCP, YY1
